Organism: Homo sapiens
Source: Enrichr library Virus-Host PPI P-HIPSTer 2020
Set type: human proteins that interact, or are predicted to interact, with a virus or viral protein
Resource: http://phipster.org/

Genes (73):
APP, ARHGEF4, ATM, ATP1A1, BRCA1, CD8A, CDK2, CIDEA, CSNK2A1, CTNNB1, DARS2, DFFB, DXO, EGFR, ELAVL1, EP300, ESR1, EXD1, FDXACB1, FLAD1, FN1, GRB2, GRID2, GSK3B, HSP90AA1,
KDM4A, KIR3DS1, LATS1, LATS2, LILRB1, LILRB2, MAP2K1, MAP2K2, MDM2, MLLT6, MMP28, NCBP3, NCF2, NUCLEOLIN, PABPC1, PFAS, PNO1, PRKAA1, RAD23A, RPL24, RPS2, SEC24D, SFN, SGK2, SIRT1,
SMAD3, SQSTM1, SRC, STAT1, STAT3, STK17B, SUMO1, SUMO2, SUOX, TARS1, TRGV3, TRIM28, TUBA1A, UBD, ULK2, VARS1, VCAM1, YWHAB, YWHAE, YWHAG, YWHAH, YWHAQ, YWHAZ

Gene list: Respiratory syncytial virus Fusion protein (F) (gene: F)
